# Ventral_nerve_cord

Organism: Homo sapiens
Source: Enrichr library Jensen TISSUES
Set type: genes or proteins expressed in a tissue or cell type
Resource: http://tissues.jensenlab.org/

Genes (12):
- ADAMTSL1 (ADAMTS like 1)
- SH3D19 (SH3 domain containing 19)
- DCUN1D1 (defective in cullin neddylation 1 domain containing 1)
- NAV2 (neuron navigator 2)
- SNAP91 (synaptosome associated protein 91)
- ROBO2 (roundabout guidance receptor 2)
- CARF (calcium responsive transcription factor)
- TMEM38A (transmembrane protein 38A)
- LGALS4 (galectin 4)
- RER1 (retention in endoplasmic reticulum sorting receptor 1)
- PBX3 (PBX homeobox 3)
- ENPP4 (ectonucleotide pyrophosphatase/phosphodiesterase 4)
